TIR domain binding
Bos taurus, Gene Ontology annotations

Binding to a Toll-Interleukin receptor (TIR) domain of a protein. The TIR domain is an intracellular 200 residue domain that is found in the Toll protein, the interleukin-1 receptor (IL-1R), and MyD88; it contains three highly-conserved regions, and mediates protein-protein interactions between the Toll-like receptors (TLRs) and signal-transduction components.

Identifier: GO:0070976
Synonyms: Toll-Interleukin receptor domain binding
Parent terms: is a protein domain specific binding
Aspect: molecular function
Evidence codes: IEA electronic annotation

Genes annotated directly (1):
- MYD88 (MYD88 innate immune signal transduction adaptor): enables, IEA
